GDC0917
Homo sapiens, DGIdb

Targets (5):
- BIRC2 (baculoviral IAP repeat containing 2): inhibitor; TALC
- BIRC3 (baculoviral IAP repeat containing 3): inhibitor; TALC
- BIRC6 (baculoviral IAP repeat containing 6): inhibitor; TALC
- NAIP (NLR family apoptosis inhibitory protein): inhibitor; TALC
- XIAP (X-linked inhibitor of apoptosis): inhibitor; TALC
